Organism: Homo sapiens
Source: DisGeNET, all sources
Class: Disease or Syndrome

Score below 0.1, mostly text-mined (12):
- SHOX (SHOX homeobox)
- SRY (sex determining region Y)
- AMH (anti-Mullerian hormone)
- STS (steroid sulfatase)
- ARSC2 (arylsulfatase C, isozyme F)
- ATM (ATM serine/threonine kinase)
- CD38 (CD38 molecule)
- CYBB (cytochrome b-245 beta chain)
- GDF9 (growth differentiation factor 9)
- GNRHR (gonadotropin releasing hormone receptor)
- MECP2 (methyl-CpG binding protein 2)
- FIGLA (folliculogenesis specific bHLH transcription factor)

Disease: Trisomy X syndrome
UMLS: C0221033
